MP_ABNORMAL_GABA_MEDIATED_RECEPTOR_CURRENTS
Mus musculus, MSigDB 2026.2.Mm, Mammalian Phenotype Ontology

change in the measured amplitude, current density or duration of response to stimulation of GABA receptors

Exact source: MP:0004008

Members (18):
Car7, Chrna7, Clptm1, Ecpas, Gabra1, Gabra2, Gabra3, Gabra4, Gabra5, Gabrb2, Gabrb3, Gabrg2, Gpr88, Grid2, Scn1a, Slc6a1, Stx1b, Vps54
